Barakat Syndrome
Homo sapiens, Harmonizome dataset DisGeNET Gene-Disease Associations

Link: https://www.disgenet.org/browser/0/1/0/C1840333
Set type: disease
Association: gene-disease associations curated from genetic association studies
Measurement: genetic association by data aggregation from genome-wide association and other genetic association studies

Genes (14):
COL11A2, DGCR2, ESR1, GATA3, GCM2, HSP90AA1, PARP1, PTH, QRSL1, SLC18A2, SP1, STS, ZFPM2, ZNF2
